GO term: protein-containing complex localization
Species: Saccharomyces cerevisiae S288C
Database: Gene Ontology annotations
Description: A localization process that acts on a protein complex; the complex is transported to, or maintained in, a specific location.
Identifier: GO:0031503
Synonyms: establishment and maintenance of protein complex localization; protein complex localisation
Parent terms: is a macromolecule localization
Child terms with annotated genes: proteasome localization (3); gamma-tubulin complex localization (2); exocyst localization (4); nuclear pore localization (10); SAGA complex localization to transcription regulatory region (2); centromere localization (7)
Aspect: biological process
Evidence codes: IGI genetic interaction; IMP mutant phenotype

Genes annotated directly (15):
- ARL1 (Arf family GTPase ARL1): involved in, IMP (part of cellular response to nitrogen starvation; part of cellular response to heat; occurs in phagophore assembly site; has input GARP complex) PMID:27462928
- ATG11 (autophagy protein ATG11): involved in, IMP (has input Cvt complex) PMID:12479808
- ATG19 (Atg19p): involved in, IMP (has input Cvt complex) PMID:11430817; IMP (has input Cvt complex) PMID:12479807; IMP (has input Cvt complex) PMID:12479808; IGI with ATG34 PMID:20659891; 1 more
- ATG34 (Atg34p): involved in, IGI with ATG19 (part of macroautophagy; has input Cvt complex) PMID:20639194; IGI with ATG19 (has input Cvt complex) PMID:20659891
- ATG8 (ubiquitin-like protein ATG8): involved in, IMP PMID:22885598
- CDC7 (serine/threonine protein kinase CDC7): involved in, IGI with MCM5 (happens during meiotic metaphase I; has input monopolin complex) PMID:19013276; IMP (happens during meiotic metaphase I; has input monopolin complex) PMID:19013276
- EUC1 (Euc1p): involved in, IMP PMID:31015336
- GLD1 (Gld1p): involved in, IMP PMID:29355480
- JSN1 (Jsn1p): involved in, IMP PMID:16107558
- LAA2 (Laa2p): acts upstream of or within, IMP PMID:30523155
- RPT2 (proteasome regulatory particle base subunit RPT2): involved in, IMP (has input proteasome complex; has target end location nucleus) PMID:23102099
- TRS33 (Trs33p): involved in, IGI with TRS85 (occurs in phagophore assembly site; has input TRAPP complex) PMID:27672095
- VAC8 (protein anchor VAC8): acts upstream of or within, IMP (has end location vacuole; has input SGD:S000217775) PMID:34893607
- WTM2 (transcriptional modulator): involved in, IMP PMID:16452505
- YPT6 (Rab family GTPase YPT6): involved in, IMP (part of cellular response to nitrogen starvation; part of cellular response to heat; occurs in phagophore assembly site; has input GARP complex) PMID:27462928

Further genes annotated to more specific terms (28):
CIN8 DAM1 EXO70 EXO84 GLE2 HUL5 KIP1 MPS1 NUP120 NUP133 NUP145 NUP159 NUP84 NUP85 POM33 SEC13 SEC3 SEC6 SEM1 SGF29 SLK19 SPC110 SPC24 SPC25 SPC72
SRP1 STS1 SYH1
